Set: PMC6240943-13048 2018 467 MOESM1 ESM.xlsx-Sheet1-Additional File 1 Table S1 245 Up-Regulated Genes
Species: Homo sapiens
Database: Enrichr library Rummagene signatures
Study: PMC6240943
Set type: gene sets mined from supplementary tables of open-access papers
Resource: https://rummagene.com/

Labelled up (237):
JUP, LYPLA1, EHF, CLDN4, SPP1, MPZL2, E2F8, ADGRG1, PUS1, BCL11A, PFKP, MICALL1, GINS1, SLC44A4, RAD23A, STIL, BCL2L1, VDR, KRAS, KIF20A, MTHFD2, SLC7A1, RPL37A, STC2, ASRGL1,
MREG, SCGB2A1, ITPR3, UBE2C, IRF6, KRT23, HMGA1, CDK1, CDC20, GFUS, MYCL, KRT17, SRPK1, SPG21, MUC1, SDC1, ST14, SLC12A7, ARPC1B, ELF3, GPM6B, RNASET2, CENPM, MYB, STXBP2,
MAP7, PEDS1, RPL37AP8, CELSR1, SCGB2A2, PRKY, ITGB4, HMGB3, WWC1, SQLE, FARP1, TJP3, CMTM6, TMPRSS4, BACE2, MCM4, CNDP2, PAX8, MYO5C, KIF14, PAQR4, TK1, LCN2, AP1M2, SH2B2,
MELK, CCNB2, BUB1B, PKM, CP, JPT1, INAVA, SOX17, INHBC, COX5A, SCRIB, MYO1C, ATP8B1, E2F3, IDH2, RBM47, TFAP2A, DDR1, UCP2, POLR1B, PRPF40A, PRSS8, CLDN3, ZNF217, ELL3,
SLC35F6, NUP210, MAGI1, PSAT1, CALML4, RHOF, SET, LLGL2, KIF2C, NCAPG, SULT1C2, GALNT6, KLF5, CKS2, SLC2A1, S100A1, EFNA1, DYRK2, CLUH, TPD52, FZD10, SPINT2, ZNF880, SFN, PDIA4,
KPNA2, ATP5F1EP2, CENPF, TACC3, SEMA3F, CHD4, TGOLN2, TTC22, TIMELESS, SRD5A3, TRIM29, BOLA2, SETSIP, DTL, SLC25A16, MCM10, GJB1, BOLA2B, LPP, GALNT3, DESI2, MKNK2, BBOX1, TPI1, CD24,
BUB1, SLC35A2, TTK, BSPRY, PCLAF, CENPA, RIPK4, CHD7, ECT2, YY1, CELSR2, JAG2, TOP1, RACGAP1, NEK2, SYNCRIP, SMARCA4, GPSM2, HMGB1, ATP6V0E2, VWA1, UBQLN4, PCDH1, CLDN10, BDH1,
YWHAZ, TTC39A, TMEM165, GRHL2, PYCR1, TOP2A, WFDC2, KRT7, EIF4G1, MLEC, MYO6, ZWINT, SLC39A4, SLC35F2, SOX9, OVOL2, LAPTM4B, MICALL2, S100A2, RAB5IF, LZTS3, SLC38A1, SLC50A1, BIRC5, SPN,
CEP55, NR2F6, ARHGAP8, TSPAN15, VEGFA, LAMA5, WNT7A, DSP, SORD, ZNHIT2, FXYD3, ATP2A2, S100A14, LMNB1, CENPU, CD47, MRPL19, BIK, DDX39A, ATP5F1E, TYMS, PKP3, CLDN7, UBN1, ATP6V1B1,
PRKCI, CCNE1, RRM2, SCNN1A, MYCLP1, KLK8, BAZ1A, SPINT1, DPP3, PRKX, PEDS1-UBE2V1, MECOM
